Ras mediated signaling pathway
Homo sapiens, Rat Genome Database Pathway Ontology annotations

Identifier: PW:0000525
Parent terms: is a Ras family mediated signaling pathway
Evidence codes: ISO sequence orthology

Genes annotated directly (4):
- AGER (advanced glycosylation end-product specific receptor): ISO PMID:9211935
- HMGA2 (high mobility group AT-hook 2): ISO PMID:11390395
- TP73 (tumor protein p73): ISO PMID:17353261
- ERBB2 (erb-b2 receptor tyrosine kinase 2): ISO PMID:9271418
